nonautoimmune hyperthyroidism
Danio rerio, Alliance of Genome Resources disease annotations

A hyperthyroidism that is characterized by passive transfer of maternal autoantibodies and that has material basis in heterozygous mutation in the thyroid-stimulating hormone receptor gene (TSHR) on chromosome 14q31.

Identifier: DOID:0081101
Synonyms: nonautoimmune hyperthyroidism, autosomal dominant; nonautoimmune hyperthyroidism, congenital; Toxic Thyroid Hyperplasia, Autosomal Dominant
Parent terms: is a autosomal dominant disease; is a hyperthyroidism
Evidence codes: IEA electronic annotation

Associated genes (1):
- tshr (thyroid stimulating hormone receptor): implicated via orthology, IEA based on TSHR (Hsa)
